Organism: Arabidopsis thaliana
Source: Gene Ontology annotations
Aspect: biological process
Evidence codes: EXP inferred from experiment; IMP mutant phenotype

Genes annotated directly (3):
- AT2G45180 (Bifunctional inhibitor/lipid-transfer protein/seed storage 2S albumin superfamily protein): acts upstream of or within, IMP PMID:32454178
- RPS2: involved in, EXP PMID:22331412
- RPS5 (Disease resistance protein (CC-NBS-LRR class) family): involved in, EXP PMID:22331412

Further genes annotated to more specific terms (2):
- CERK1 (chitin elicitor receptor kinase 1)
- LYK3 (protein kinase family protein / peptidoglycan-binding LysM domain-containing protein)

GO term: innate immune response activating cell surface receptor signaling pathway
The series of molecular signals initiated by a ligand binding to a cell surface receptor that leads to the activation of an innate immune response.
Identifier: GO:0002220
Synonyms: activation of innate immune response by cell surface receptor signaling pathway; innate immune response activating cell surface receptor signalling pathway
Parent terms: is a immune response-activating cell surface receptor signaling pathway; is a innate immune response-activating signaling pathway
Child terms with annotated genes: cell surface pattern recognition receptor signaling pathway (2)
